Set: PMC3102668-pone.0019774.s020.xls-LT7 Vs LT6-down Regulation-Human Gene
Species: Homo sapiens
Database: Enrichr library Rummagene signatures
Study: PMC3102668
Set type: gene sets mined from supplementary tables of open-access papers
Resource: https://rummagene.com/

Labelled down (139):
- ACOT2 (acyl-CoA thioesterase 2)
- VAT1 (vesicle amine transport 1)
- MAPRE3 (microtubule associated protein RP/EB family member 3)
- MED9 (mediator complex subunit 9)
- DAG1 (dystroglycan 1)
- PDCD5 (programmed cell death 5)
- OTUB1 (OTU deubiquitinase, ubiquitin aldehyde binding 1)
- GNL3L (G protein nucleolar 3 like)
- SEC13 (SEC13 homolog, nuclear pore and COPII component)
- DHRS11 (dehydrogenase/reductase 11)
- GPS2 (G protein pathway suppressor 2)
- HSPB2 (heat shock protein family B (small) member 2)
- YIF1A (Yip1 interacting factor homolog A, membrane trafficking protein)
- MAP1LC3B2 (microtubule associated protein 1 light chain 3 beta 2)
- STX12 (syntaxin 12)
- SUMO2 (small ubiquitin like modifier 2)
- DDX39A (DExD-box helicase 39A)
- GTF2A2 (general transcription factor IIA subunit 2)
- TIMM50 (translocase of inner mitochondrial membrane 50)
- TIMM17A (translocase of inner mitochondrial membrane 17A)
- TAMM41 (TAM41 mitochondrial translocator assembly and maintenance homolog)
- TGIF1 (TGFB induced factor homeobox 1)
- BAG1 (BAG cochaperone 1)
- ALAS1 (5'-aminolevulinate synthase 1)
- MTHFD2 (methylenetetrahydrofolate dehydrogenase (NADP+ dependent) 2, methenyltetrahydrofolate cyclohydrolase)
- UBE2E2 (ubiquitin conjugating enzyme E2 E2)
- RNPS1 (RNA binding protein with serine rich domain 1)
- PSMG2 (proteasome assembly chaperone 2)
- COL6A1 (collagen type VI alpha 1 chain)
- COG8 (component of oligomeric golgi complex 8)
- PDK2 (pyruvate dehydrogenase kinase 2)
- PER1 (period circadian regulator 1)
- MAPK3 (mitogen-activated protein kinase 3)
- TIMM13 (translocase of inner mitochondrial membrane 13)
- GTF2F1 (general transcription factor IIF subunit 1)
- PNPLA2 (patatin like domain 2, triacylglycerol lipase)
- NUP88 (nucleoporin 88)
- HSPB7 (heat shock protein family B (small) member 7)
- HSPB1 (heat shock protein family B (small) member 1)
- ATP6V0D2 (ATPase H+ transporting V0 subunit d2)
- TNFRSF12A (TNF receptor superfamily member 12A)
- RHOB (ras homolog family member B)
- UQCRFS1P1 (ubiquinol-cytochrome c reductase, Rieske iron-sulfur polypeptide 1 pseudogene 1)
- ARL6IP5 (ARF like GTPase 6 interacting protein 5)
- SBDS (SBDS ribosome maturation factor)
- MAP1LC3B (microtubule associated protein 1 light chain 3 beta)
- FLNC (filamin C)
- MLYCD (malonyl-CoA decarboxylase)
- MRPL36 (mitochondrial ribosomal protein L36)
- VARS1 (valyl-tRNA synthetase 1)
- KCMF1 (potassium channel modulatory factor 1)
- CBX5 (chromobox 5)
- MAN1B1 (mannosidase alpha class 1B member 1)
- TPTEP2-CSNK1E (TPTEP2-CSNK1E readthrough)
- RBM22 (RNA binding motif protein 22)
- HSF2 (heat shock transcription factor 2)
- HDLBP (high density lipoprotein binding protein)
- HSF1 (heat shock transcription factor 1)
- UBE2J2 (ubiquitin conjugating enzyme E2 J2)
- EIF2A (eukaryotic translation initiation factor 2A)
- PHB2 (prohibitin 2)
- MLLT3 (MLLT3 super elongation complex subunit)
- NMT1 (N-myristoyltransferase 1)
- PSMD8 (proteasome 26S subunit, non-ATPase 8)
- PRPF8 (pre-mRNA processing factor 8)
- RAB1A (RAB1A, member RAS oncogene family)
- HSPB3 (heat shock protein family B (small) member 3)
- MED30 (mediator complex subunit 30)
- TMED2 (transmembrane p24 trafficking protein 2)
- UBE2S (ubiquitin conjugating enzyme E2 S)
- ACOT1 (acyl-CoA thioesterase 1)
- DNAJB5 (DnaJ heat shock protein family (Hsp40) member B5)
- LONP2 (lon peptidase 2, peroxisomal)
- SCAMP2 (secretory carrier membrane protein 2)
- RUVBL2 (RuvB like AAA ATPase 2)
- MTARC2 (mitochondrial amidoxime reducing component 2)
- IAH1 (isoamyl acetate hydrolyzing esterase 1 (putative))
- ISCU (iron-sulfur cluster assembly enzyme)
- TADA2A (transcriptional adaptor 2A)
- HMOX2 (heme oxygenase 2)
- SUPT6H (SPT6 homolog, histone chaperone and transcription elongation factor)
- UBE2F (ubiquitin conjugating enzyme E2 F (putative))
- PPM1M (protein phosphatase, Mg2+/Mn2+ dependent 1M)
- TIMM44 (translocase of inner mitochondrial membrane 44)
- PRMT5 (protein arginine methyltransferase 5)
- ZNF655 (zinc finger protein 655)
- MAFG (MAF bZIP transcription factor G)
- PA2G4 (proliferation-associated 2G4)
- CWC15 (CWC15 spliceosome associated protein)
- ALG3 (ALG3 alpha-1,3- mannosyltransferase)
- PEPD (peptidase D)
- CTNNA1 (catenin alpha 1)
- CWC27 (CWC27 spliceosome associated cyclophilin)
- LSM6 (LSM6 homolog, U6 small nuclear RNA and mRNA degradation associated)
- NECAP1 (NECAP endocytosis associated 1)
- NDUFA10 (NADH:ubiquinone oxidoreductase subunit A10)
- HNRNPUL1 (heterogeneous nuclear ribonucleoprotein U like 1)
- GNB2 (G protein subunit beta 2)
- NFKBIB (NFKB inhibitor beta)
- EIF4H (eukaryotic translation initiation factor 4H)
- PRPSAP1 (phosphoribosyl pyrophosphate synthetase associated protein 1)
- RRN3 (RNA polymerase I transcription factor RRN3)
- OGDH (oxoglutarate dehydrogenase)
- EIF4G1 (eukaryotic translation initiation factor 4 gamma 1)
- SERP1 (stress associated endoplasmic reticulum protein 1)
- CRIP1 (cysteine rich protein 1)
- FBL (fibrillarin rRNA 2'-O-methyltransferase)
- NUDC (nuclear distribution C, dynein complex regulator)
- SRSF2 (serine and arginine rich splicing factor 2)
- UTP11 (UTP11 small subunit processome component)
- HABP4 (hyaluronan binding protein 4)
- MCAT (malonyl-CoA-acyl carrier protein transacylase)
- LETM1 (leucine zipper and EF-hand containing transmembrane protein 1)
- RRN3P2 (RRN3 pseudogene 2)
- HSPA4 (heat shock protein family A (Hsp70) member 4)
- UROD (uroporphyrinogen decarboxylase)
- NAPA (NSF attachment protein alpha)
- EXOSC5 (exosome component 5)
- PSMD11 (proteasome 26S subunit, non-ATPase 11)
- PSMG1 (proteasome assembly chaperone 1)
- UQCRFS1 (ubiquinol-cytochrome c reductase, Rieske iron-sulfur polypeptide 1)
- CLPTM1L (CLPTM1 like)
- PREB (prolactin regulatory element binding)
- TCEAL8 (transcription elongation factor A like 8)
- PABPC4 (poly(A) binding protein cytoplasmic 4)
- MORF4L2 (mortality factor 4 like 2)
- BCL3 (BCL3 transcription coactivator)
- PRKAG2 (protein kinase AMP-activated non-catalytic subunit gamma 2)
- HSPA1A (heat shock protein family A (Hsp70) member 1A)
- CCNC (cyclin C)
- NDUFAB1 (NADH:ubiquinone oxidoreductase subunit AB1)
- TXN2 (thioredoxin 2)
- SMAP1 (small ArfGAP 1)
- CSNK1E (casein kinase 1 epsilon)
- BECN1 (beclin 1)
- GRSF1 (G-rich RNA sequence binding factor 1)
- ASNS (asparagine synthetase (glutamine-hydrolyzing))
- ALYREF (Aly/REF export factor)
- APH1A (aph-1A gamma-secretase subunit)
